carnosine metabolic process
Homo sapiens, Gene Ontology annotations

The chemical reactions and pathways involving the dipeptide beta-alanyl-L-histidine (carnosine).

Identifier: GO:0035498
Synonyms: carnosine metabolism
Parent terms: is a amino acid metabolic process; is a carboxylic acid metabolic process
Child terms with annotated genes: carnosine biosynthetic process (1)
Aspect: biological process
Evidence codes: IBA biological aspect of ancestor; IDA direct assay; IEA electronic annotation; IMP mutant phenotype

Genes annotated directly (1):
- CARNMT1 (carnosine N-methyltransferase 1): involved in, IDA PMID:26001783; IMP PMID:29463897; IBA; IEA

Further genes annotated to more specific terms (1):
CARNS1
